Organism: Homo sapiens
Source: DGIdb

Targets (18):
- ABCB1 (ATP binding cassette subfamily B member 1): PharmGKB
- CYP1A2 (cytochrome P450 family 1 subfamily A member 2): DTC
- CYP2C19 (cytochrome P450 family 2 subfamily C member 19): DTC
- CYP2C9 (cytochrome P450 family 2 subfamily C member 9): DTC
- CYP2D6 (cytochrome P450 family 2 subfamily D member 6 (gene/pseudogene)): DTC
- CYP3A4 (cytochrome P450 family 3 subfamily A member 4): DTC
- F2RL1 (F2R like trypsin receptor 1): DTC
- HSP90AA1 (heat shock protein 90 alpha family class A member 1): DTC
- HSP90AB1 (heat shock protein 90 alpha family class B member 1): DTC
- IL17A (interleukin 17A): NCI
- LDLR (low density lipoprotein receptor): NCI
- MRPL36 (mitochondrial ribosomal protein L36): inhibitor; ChEMBL
- NOP2 (NOP2 nucleolar protein): NCI
- NR1I2 (nuclear receptor subfamily 1 group I member 2): PharmGKB
- PTPN7 (protein tyrosine phosphatase non-receptor type 7): DTC
- RPSA (ribosomal protein SA): inhibitor; ChEMBL
- SOD1 (superoxide dismutase 1): DTC
- TAT (tyrosine aminotransferase): NCI

Compound: TETRACYCLINE
